Organism: Gallus gallus
Source: Gene Ontology annotations
Aspect: biological process
Evidence codes: IBA biological aspect of ancestor; IEA electronic annotation; ISS sequence or structural similarity

Genes annotated directly (3):
- LBR (lamin B receptor): involved in, IBA; IEA; ISS
- PMVK (phosphomevalonate kinase): involved in, IEA; IBA
- INSIG2 (insulin induced gene 2): involved in, IBA; IEA; ISS

Genes annotated directly: involved in, IBA; IEA (6):
FDFT1, INSIG1, LMBR1, DHCR7, MVK, HSD17B7

Genes annotated directly: involved in, IEA (7):
- SQLE (squalene epoxidase)
- HMGCS1 (3-hydroxy-3-methylglutaryl-CoA synthase 1)
- FDPS (farnesyl diphosphate synthase)
- ARV1 (ARV1 homolog, fatty acid homeostasis modulator)
- MSMO1 (methylsterol monooxygenase 1)
- SC5D (sterol-C5-desaturase)
- DHCR24 (24-dehydrocholesterol reductase)

GO term: cholesterol biosynthetic process
The chemical reactions and pathways resulting in the formation of cholesterol, cholest-5-en-3 beta-ol, the principal sterol of vertebrates and the precursor of many steroids, including bile acids and steroid hormones.
Identifier: GO:0006695
Synonyms: cholesterol anabolism; cholesterol biosynthesis; cholesterol formation; cholesterol synthesis
Parent terms: is a cholesterol metabolic process; is a sterol biosynthetic process; is a secondary alcohol biosynthetic process
